Organism: Homo sapiens
Source: singleCellBase
Tissue: Blood

Markers, PMID 32693406 (13):
- KLF4 (KLF transcription factor 4)
- MSI
- NOTCH1 (notch receptor 1)
- CD44 (CD44 molecule (IN blood group))
- EPCAM (epithelial cell adhesion molecule)
- ZEB1 (zinc finger E-box binding homeobox 1)
- SNAI2 (snail family transcriptional repressor 2)
- ALDH
- SNAI1 (snail family transcriptional repressor 1)
- ZEB2 (zinc finger E-box binding homeobox 2)
- SOX2 (SRY-box transcription factor 2)
- CD47 (CD47 molecule)
- TWIST1 (twist family bHLH transcription factor 1)

Cell type: Cancer stem cells, Blood
Papers: Deep MRD profiling defines outcome and unveils different modes of treatment resistance in standard and high risk myeloma
